# Becker

Organism: Homo sapiens
Source: Harmonizome dataset Sanger Dependency Map Cancer Cell Line Proteomics
Set type: cell line
Association: gene-cell line associations by differential expression of genes across cell lines
Measurement: protein expression by mass spectrometry

Higher abundance (96):
- ACADL (acyl-CoA dehydrogenase long chain)
- ACTR6 (actin related protein 6)
- AGA (aspartylglucosaminidase)
- AGPAT1 (1-acylglycerol-3-phosphate O-acyltransferase 1)
- ALDH3A2 (aldehyde dehydrogenase 3 family member A2)
- ANKHD1 (ankyrin repeat and KH domain containing 1)
- APPL2 (adaptor protein, phosphotyrosine interacting with PH domain and leucine zipper 2)
- ARID1B (AT-rich interaction domain 1B)
- ASCC2 (activating signal cointegrator 1 complex subunit 2)
- ASCC3 (activating signal cointegrator 1 complex subunit 3)
- ASPA (aspartoacylase)
- BAK1 (BCL2 antagonist/killer 1)
- CALHM2 (calcium homeostasis modulator family member 2)
- CDC42EP1 (CDC42 effector protein 1)
- CDC42EP4 (CDC42 effector protein 4)
- CHD8 (chromodomain helicase DNA binding protein 8)
- CLASP1 (cytoplasmic linker associated protein 1)
- CMIP (c-Maf inducing protein)
- COG2 (component of oligomeric golgi complex 2)
- COMMD5 (COMM domain containing 5)
- CRTAP (cartilage associated protein)
- CTSC (cathepsin C)
- CXXC1 (CXXC finger protein 1)
- CYP24A1 (cytochrome P450 family 24 subfamily A member 1)
- DDX18 (DEAD-box helicase 18)
- DNAJB1 (DnaJ heat shock protein family (Hsp40) member B1)
- DNAJC17 (DnaJ heat shock protein family (Hsp40) member C17)
- ECE1 (endothelin converting enzyme 1)
- EML1 (EMAP like 1)
- EPN1 (epsin 1)
- ESF1 (ESF1 nucleolar pre-rRNA processing protein)
- EXOC2 (exocyst complex component 2)
- FDFT1 (farnesyl-diphosphate farnesyltransferase 1)
- FURIN (furin, paired basic amino acid cleaving enzyme)
- GLUL (glutamate-ammonia ligase)
- GMIP (GEM interacting protein)
- GOLIM4 (golgi integral membrane protein 4)
- GOPC (golgi associated PDZ and coiled-coil motif containing)
- GPX4 (glutathione peroxidase 4)
- GRB10 (growth factor receptor bound protein 10)
- GSDMD (gasdermin D)
- IFT22 (intraflagellar transport 22)
- IRAK1 (interleukin 1 receptor associated kinase 1)
- ISG20L2 (interferon stimulated exonuclease gene 20 like 2)
- ITGAL (integrin subunit alpha L)
- KANK2 (KN motif and ankyrin repeat domains 2)
- KIF14 (kinesin family member 14)
- LIMS1 (LIM zinc finger domain containing 1)
- LRRC59 (leucine rich repeat containing 59)
- LSG1 (large 60S subunit nuclear export GTPase 1)
- LUC7L (LUC7 like)
- MCM3AP (minichromosome maintenance complex component 3 associated protein)
- MOCS1 (molybdenum cofactor synthesis 1)
- MVP (major vault protein)
- NAPA (NSF attachment protein alpha)
- NDUFV3 (NADH:ubiquinone oxidoreductase subunit V3)
- NELFB (negative elongation factor complex member B)
- NID2 (nidogen 2)
- NPLOC4 (NPL4 homolog, ubiquitin recognition factor)
- NUB1 (negative regulator of ubiquitin like proteins 1)
- OGDHL (oxoglutarate dehydrogenase L)
- P3H1 (prolyl 3-hydroxylase 1)
- PCID2 (PCI domain containing 2)
- PEX1 (peroxisomal biogenesis factor 1)
- PLOD3 (procollagen-lysine,2-oxoglutarate 5-dioxygenase 3)
- PPP4R2 (protein phosphatase 4 regulatory subunit 2)
- PPWD1 (peptidylprolyl isomerase domain and WD repeat containing 1)
- PURB (purine rich element binding protein B)
- PYGB (glycogen phosphorylase B)
- PYM1 (PYM1 exon junction complex associated factor)
- RAB34 (RAB34, member RAS oncogene family)
- RANBP10 (RAN binding protein 10)
- RARS2 (arginyl-tRNA synthetase 2, mitochondrial)
- RNA5SP229 (RNA, 5S ribosomal pseudogene 229)
- RPS26 (ribosomal protein S26)
- SDE2 (spliceosome associated SDE2)
- SENP3 (SUMO specific peptidase 3)
- SERPINA10 (serpin family A member 10)
- SF3B5 (splicing factor 3b subunit 5)
- SGSH (N-sulfoglucosamine sulfohydrolase)
- SH3BGRL3 (SH3 domain binding glutamate rich protein like 3)
- SLC29A2 (solute carrier family 29 member 2)
- SOD2 (superoxide dismutase 2)
- SPRYD4 (SPRY domain containing 4)
- STEAP3 (STEAP3 metalloreductase)
- STUB1 (STIP1 homology and U-box containing protein 1)
- TGM3 (transglutaminase 3)
- THOC1 (THO complex subunit 1)
- TLE3 (TLE family member 3, transcriptional corepressor)
- TMEM131 (transmembrane protein 131)
- TMX3 (thioredoxin related transmembrane protein 3)
- TRUB2 (TruB pseudouridine synthase family member 2)
- YTHDC1 (YTH N6-methyladenosine RNA binding protein C1)
- ZKSCAN2 (zinc finger with KRAB and SCAN domains 2)
- ZMIZ1 (zinc finger MIZ-type containing 1)
- ZNF593 (zinc finger protein 593)

Lower abundance (99):
- MTAP (methylthioadenosine phosphorylase)
- TTTY16 (testis expressed transcript, Y-linked 16)
- STK3 (serine/threonine kinase 3)
- PSME3 (proteasome activator subunit 3)
- ISCU (iron-sulfur cluster assembly enzyme)
- INTS5 (integrator complex subunit 5)
- TMEM209 (transmembrane protein 209)
- NELFA (negative elongation factor complex member A)
- ZZZ3 (zinc finger ZZ-type containing 3)
- KMT2B (lysine methyltransferase 2B)
- ZNF687 (zinc finger protein 687)
- LLPH (LLP homolog, long-term synaptic facilitation factor)
- GGPS1 (geranylgeranyl diphosphate synthase 1)
- LIG1 (DNA ligase 1)
- CDK9 (cyclin dependent kinase 9)
- PPTC7 (protein phosphatase targeting COQ7)
- HEXIM1 (HEXIM P-TEFb complex subunit 1)
- NGDN (neuroguidin)
- KRT80 (keratin 80)
- PEX16 (peroxisomal biogenesis factor 16)
- GALNT1 (polypeptide N-acetylgalactosaminyltransferase 1)
- ARFIP2 (ARF interacting protein 2)
- BAG4 (BAG cochaperone 4)
- RABEP1 (rabaptin, RAB GTPase binding effector protein 1)
- PTBP3 (polypyrimidine tract binding protein 3)
- ISCA2 (iron-sulfur cluster assembly 2)
- IGSF1 (immunoglobulin superfamily member 1)
- GAMT (guanidinoacetate N-methyltransferase)
- RAB5C (RAB5C, member RAS oncogene family)
- IGHM (immunoglobulin heavy constant mu)
- STK10 (serine/threonine kinase 10)
- TGFBR2 (transforming growth factor beta receptor 2)
- SNX22 (sorting nexin 22)
- GTSE1 (G2 and S-phase expressed 1)
- CYBA (cytochrome b-245 alpha chain)
- PCIF1 (phosphorylated CTD interacting factor 1)
- MCAT (malonyl-CoA-acyl carrier protein transacylase)
- MYO19 (myosin XIX)
- SMAP1 (small ArfGAP 1)
- MYL6B (myosin light chain 6B)
- DAD1 (defender against cell death 1)
- PDXK (pyridoxal kinase)
- HMGN1 (high mobility group nucleosome binding domain 1)
- RABEPK (Rab9 effector protein with kelch motifs)
- TTC27 (tetratricopeptide repeat domain 27)
- PKP4 (plakophilin 4)
- RRP1B (ribosomal RNA processing 1B)
- TOMM22 (translocase of outer mitochondrial membrane 22)
- HRCT1 (histidine rich carboxyl terminus 1)
- FAM162A (family with sequence similarity 162 member A)
- POLR2E (RNA polymerase II, I and III subunit E)
- NGRN (neugrin, neurite outgrowth associated)
- PPP4C (protein phosphatase 4 catalytic subunit)
- ASTN1 (astrotactin 1)
- SNRPE (small nuclear ribonucleoprotein polypeptide E)
- NUP54 (nucleoporin 54)
- MED6 (mediator complex subunit 6)
- MT-ATP6 (mitochondrially encoded ATP synthase 6)
- PTBP2 (polypyrimidine tract binding protein 2)
- MRPS35 (mitochondrial ribosomal protein S35)
- KRT20 (keratin 20)
- HLA-E (major histocompatibility complex, class I, E)
- TOR2A (torsin family 2 member A)
- EDEM3 (ER degradation enhancing alpha-mannosidase like protein 3)
- TMEM115 (transmembrane protein 115)
- GMDS (GDP-mannose 4,6-dehydratase)
- WTAP (WT1 associated protein)
- RBM27 (RNA binding motif protein 27)
- SPOUT1 (SPOUT domain containing methyltransferase 1)
- VWA8 (von Willebrand factor A domain containing 8)
- SYMPK (symplekin scaffold protein)
- ZNHIT2 (zinc finger HIT-type containing 2)
- DPYD (dihydropyrimidine dehydrogenase)
- NELFE (negative elongation factor complex member E)
- CWF19L1 (CWF19 like cell cycle control factor 1)
- SCRN2 (secernin 2)
- TMEM33 (transmembrane protein 33)
- GGA2 (golgi associated, gamma adaptin ear containing, ARF binding protein 2)
- KRT10 (keratin 10)
- LYPLA1 (lysophospholipase 1)
- PLEKHF2 (pleckstrin homology and FYVE domain containing 2)
- LEO1 (LEO1 component of Paf1/RNA polymerase II complex)
- SURF4 (surfeit 4)
- MED20 (mediator complex subunit 20)
- EIF1AD (eukaryotic translation initiation factor 1A domain containing)
- MYO15A (myosin XVA)
- ATXN3 (ataxin 3)
- QRSL1 (glutaminyl-tRNA amidotransferase subunit QRSL1)
- NUDCD1 (NudC domain containing 1)
- ACP6 (acid phosphatase 6, lysophosphatidic)
- ARMC1 (armadillo repeat containing 1)
- TOR3A (torsin family 3 member A)
- POFUT2 (protein O-fucosyltransferase 2)
- RAB3GAP1 (RAB3 GTPase activating protein catalytic subunit 1)
- KRR1 (KRR1 small subunit processome component)
- MTNAP1 (mitochondrial nucleoid associated protein 1)
- EIF2D (eukaryotic translation initiation factor 2D)
- KIAA1671 (KIAA1671)
- CCDC170 (coiled-coil domain containing 170)

Link: https://cellmodelpassports.sanger.ac.uk/passports/SIDM00490
